ELP5 (Homo sapiens): relations recorded in curated interaction databases

ELP5 interacts with APBA1 (BioGRID) [PMID 33961781]; ATXN1 (IntAct/BioGRID/HPRD) [PMID 16713569, 32814053]; ATXN1L (BioGRID) [PMID 16713569]; CIAO1 (BioGRID) [PMID 23891004]; CIAO2B (BioGRID) [PMID 23891004]; DCAF15 (BioGRID) [PMID 31452512]; ELP1 (IntAct/BioGRID) [PMID 22854966, 26261306]; ELP3 (IntAct/BioGRID) [PMID 22854966, 33961781]; ELP4 (IntAct/BioGRID) [PMID 22854966, 33961781, 36617428]; ELP6 (IntAct/BioGRID) [PMID 22854966, 26186194, 28514442, 33961781, 36617428]; GBF1 (BioGRID) [PMID 31519766]; HNF4A (BIND) [PMID 14988562]; KLHL15 (IntAct/BioGRID) [PMID 28514442, 33961781]; MMS19 (BioGRID) [PMID 22678362]; PIPOX (IntAct/BioGRID) [PMID 26186194, 28514442, 33961781]; RHOU (BioGRID) [PMID 26598620]; SSU72 (IntAct/BioGRID) [PMID 27880917]; TRIM25 (BioGRID) [PMID 29117863].
ELP5 is in a complex with ELP1 (IntAct/CORUM) [PMID 14681455, 17320508, 22854966]; ELP2 (IntAct/CORUM) [PMID 14681455, 17320508, 22854966]; ELP3 (IntAct/CORUM) [PMID 14681455, 17320508, 22854966]; ELP4 (IntAct/CORUM) [PMID 14681455, 17320508, 22854966]; ELP6 (IntAct/CORUM) [PMID 14681455, 17320508, 22854966].